PMC3775637 F3
Homo sapiens, Enrichr library PFOCR Pathways 2023

Study: PMC3775637
Set type: genes read from a pathway figure of a published paper
Resource: https://pfocr.wikipathways.org/

Genes (9):
- MYC (MYC proto-oncogene, bHLH transcription factor)
- TSC1 (TSC complex subunit 1)
- MDM2 (MDM2 proto-oncogene)
- TSC2 (TSC complex subunit 2)
- SYK (spleen associated tyrosine kinase)
- MTOR (mechanistic target of rapamycin kinase)
- BTK (Bruton tyrosine kinase)
- PTEN (phosphatase and tensin homolog)
- RHEB (Ras homolog, mTORC1 binding)
